# programmed cell death involved in cell development

Organism: Caenorhabditis elegans
Source: Gene Ontology annotations
Aspect: biological process
Evidence codes: IEA electronic annotation; IGI genetic interaction; IMP mutant phenotype

The activation of endogenous cellular processes that result in the death of a cell as part of its development.

Genes annotated directly (15):
- bar-1 (Beta-catenin/armadillo-related protein 1): involved in, IMP (occurs in linker cell) PMID:26952214
- cul-3 (Cullin family profile domain-containing protein;Cullin neddylation domain-containing protein;Cullin-3): involved in, IGI with let-70 (occurs in linker cell) PMID:26952214; IMP (occurs in linker cell) PMID:26952214
- egl-20 (Protein Wnt): involved in, IGI with cfz-2 (occurs in linker cell) PMID:26952214; IGI with sek-1 (occurs in linker cell) PMID:26952214; IGI with mig-1 (occurs in linker cell) PMID:26952214; IGI with lin-29 (occurs in linker cell) PMID:26952214; 4 more
- hsf-1 (Heat shock transcription factor hsf-1): involved in, IGI with egl-20 (occurs in linker cell) PMID:26952214; IGI with bar-1 (occurs in linker cell) PMID:26952214; IMP (occurs in linker cell) PMID:26952214
- let-70 (Ubiquitin-conjugating enzyme E2 2): involved in, IMP (occurs in linker cell) PMID:26952214
- lin-29 (C2H2-type domain-containing protein;Zinc finger transcription factor lin-29): involved in, IGI with bar-1 (occurs in linker cell) PMID:26952214
- lin-44 (Abnormal cell lineage protein 44): involved in, IMP (occurs in linker cell) PMID:26952214
- mig-14 (Protein wntless homolog): involved in, IMP (occurs in linker cell) PMID:26952214
- mig-5 (Segment polarity protein dishevelled homolog mig-5): involved in, IMP (occurs in linker cell) PMID:26952214
- rbx-1 (RING-box protein 1): involved in, IMP PMID:26952214
- rpn-11 (26S proteasome non-ATPase regulatory subunit 14): involved in, IMP (occurs in linker cell) PMID:26952214
- rpn-3 (26S proteasome non-ATPase regulatory subunit 3): involved in, IMP (occurs in linker cell) PMID:26952214
- rpn-8 (26S proteasome non-ATPase regulatory subunit 7): involved in, IMP (occurs in linker cell) PMID:26952214
- siah-1 (E3 ubiquitin-protein ligase siah-1): involved in, IGI with cul-3 PMID:26952214; IGI with rbx-1 PMID:26952214; IMP PMID:26952214
- ubq-1 (Ubiquitin-related): involved in, IMP (occurs in linker cell) PMID:26952214; IEA

Identifier: GO:0010623
Parent terms: is a programmed cell death; is a cellular developmental process; part of cell development
